Organism: Gallus gallus
Source: Gene Ontology annotations
Aspect: biological process
Evidence codes: IEA electronic annotation

Genes annotated directly (1):
- PDGFRB (platelet derived growth factor receptor beta): involved in, IEA

GO term: metanephric glomerular mesangial cell proliferation involved in metanephros development
The multiplication or reproduction of glomerular mesangial cells in the metanephros, resulting in the expansion of the population.
Identifier: GO:0072262
Parent terms: is a glomerular mesangial cell proliferation; is a cell proliferation involved in metanephros development; part of metanephric glomerular mesangium development
